# Epithelial-myoepithelial carcinoma

Organism: Homo sapiens
Source: Enrichr library Rare Diseases GeneRIF Gene Lists
Set type: genes associated with a disease
Resource: https://www.ncbi.nlm.nih.gov/gene/about-generif

Genes (18):
NES, PLAG1, TP53, FBXW7, CTNNB1, ATF1, HMGA2, TP63, HRAS, MME, SMARCB1, SOX10, EWSR1, ERBB2, CA6, GATA3, LYZ, ANO1
